microRNA set: P02730 Asparagine and aspartate biosynthesis
Species: Homo sapiens
Database: miEAA, miRWalk Pathways mature

microRNAs (15):
hsa-miR-335-5p, hsa-miR-183-5p, hsa-miR-342-3p, hsa-miR-196a-5p, hsa-miR-26b-5p, hsa-miR-155-5p, hsa-miR-615-3p, hsa-miR-93-3p, hsa-miR-17-3p, hsa-miR-16-5p, hsa-miR-484, hsa-miR-92a-3p, hsa-miR-23a-3p, hsa-miR-769-5p, hsa-miR-17-5p
